Lung V2 (HLCA)-ann Finest level-Goblet (Nasal)
Homo sapiens, Enrichr library Azimuth 2023

Set type: marker genes of a cell type
Resource: https://azimuth.hubmapconsortium.org/

Genes (9):
BPIFB1, CEACAM6, CP, LCN2, LMO7, MSMB, MUC1, MUC5AC, PIGR
